microRNA set: hsa04662 B cell receptor signaling pathway
Species: Homo sapiens
Database: miEAA, miRWalk Pathways mature

microRNAs (125):
hsa-let-7a-5p, hsa-let-7b-5p, hsa-let-7c-5p, hsa-let-7g-5p, hsa-miR-1-3p, hsa-miR-100-5p, hsa-miR-101-3p, hsa-miR-106b-5p, hsa-miR-10b-5p, hsa-miR-122-5p, hsa-miR-124-3p, hsa-miR-125b-5p, hsa-miR-126-3p, hsa-miR-1260b, hsa-miR-128-3p, hsa-miR-1296-5p, hsa-miR-130a-3p, hsa-miR-132-3p, hsa-miR-133a-3p, hsa-miR-139-5p, hsa-miR-142-3p, hsa-miR-143-3p, hsa-miR-145-5p, hsa-miR-146a-5p, hsa-miR-146b-5p,
hsa-miR-148b-3p, hsa-miR-149-3p, hsa-miR-149-5p, hsa-miR-151a-3p, hsa-miR-155-5p, hsa-miR-15a-5p, hsa-miR-15b-5p, hsa-miR-16-5p, hsa-miR-17-5p, hsa-miR-181a-5p, hsa-miR-181c-5p, hsa-miR-181d-5p, hsa-miR-183-5p, hsa-miR-184, hsa-miR-185-5p, hsa-miR-186-5p, hsa-miR-18a-3p, hsa-miR-192-5p, hsa-miR-193b-3p, hsa-miR-194-5p, hsa-miR-195-5p, hsa-miR-196a-5p, hsa-miR-199a-3p, hsa-miR-199a-5p, hsa-miR-200c-3p,
hsa-miR-20a-5p, hsa-miR-21-5p, hsa-miR-210-3p, hsa-miR-215-5p, hsa-miR-217-5p, hsa-miR-218-5p, hsa-miR-221-3p, hsa-miR-222-3p, hsa-miR-223-3p, hsa-miR-23b-3p, hsa-miR-24-3p, hsa-miR-26a-5p, hsa-miR-26b-5p, hsa-miR-28-5p, hsa-miR-296-3p, hsa-miR-29a-3p, hsa-miR-29b-3p, hsa-miR-29c-3p, hsa-miR-302a-3p, hsa-miR-302b-3p, hsa-miR-302c-3p, hsa-miR-302d-3p, hsa-miR-30a-5p, hsa-miR-30c-2-3p, hsa-miR-30c-5p,
hsa-miR-30e-3p, hsa-miR-30e-5p, hsa-miR-31-5p, hsa-miR-320a-3p, hsa-miR-320b, hsa-miR-324-3p, hsa-miR-324-5p, hsa-miR-330-5p, hsa-miR-331-3p, hsa-miR-335-5p, hsa-miR-33a-5p, hsa-miR-340-5p, hsa-miR-342-3p, hsa-miR-346, hsa-miR-34a-5p, hsa-miR-361-3p, hsa-miR-373-3p, hsa-miR-375-3p, hsa-miR-376a-3p, hsa-miR-378a-3p, hsa-miR-423-3p, hsa-miR-423-5p, hsa-miR-424-5p, hsa-miR-425-5p, hsa-miR-433-3p,
hsa-miR-451a, hsa-miR-483-5p, hsa-miR-497-5p, hsa-miR-519d-3p, hsa-miR-532-3p, hsa-miR-615-3p, hsa-miR-622, hsa-miR-652-3p, hsa-miR-7-5p, hsa-miR-708-5p, hsa-miR-744-5p, hsa-miR-766-3p, hsa-miR-769-3p, hsa-miR-769-5p, hsa-miR-877-3p, hsa-miR-877-5p, hsa-miR-9-5p, hsa-miR-92a-3p, hsa-miR-92b-3p, hsa-miR-93-3p, hsa-miR-93-5p, hsa-miR-935, hsa-miR-96-5p, hsa-miR-98-5p, hsa-miR-99b-3p
